# MSMB

Organism: Homo sapiens
Source: Harmonizome dataset Pathway Commons Protein-Protein Interactions
Set type: interacting protein
Association: protein-protein associations from low-throughput or high-throughput protein-protein interaction data
Measurement: association by data aggregation

microseminoprotein, beta-. The protein encoded by this gene is a member of the immunoglobulin binding factor family. It is synthesized by the epithelial cells of the prostate gland and secreted into the seminal plasma. This protein has inhibin-like activity. It may have a role as an autocrine paracrine factor in uterine, breast and other female reproductive tissues. The expression of the encoded protein is found to be decreased in prostate cancer. Two alternatively spliced transcript variants encoding different isoforms are described for this gene. The use of alternate polyadenylation sites has been found for this gene. [provided by RefSeq, Jul 2008] (NCBI Entrez Gene Database, 4477)

Genes (2):
APP, HNF4A

Link: http://www.ncbi.nlm.nih.gov/gene/4477
